Organism: Homo sapiens
Source: Gene Ontology annotations
Aspect: biological process
Evidence codes: IDA direct assay

Genes annotated directly (1):
- MAP3K20 (mitogen-activated protein kinase kinase kinase 20): involved in, IDA PMID:35857590

Further genes annotated to more specific terms (7):
MYC QARS1 IGBP1 PPIA FOXO1 GSTP1 FOXM1

GO term: negative regulation of stress-activated protein kinase signaling cascade
Any process that stops, prevents, or reduces the frequency, rate or extent of signaling via the stress-activated protein kinase signaling cascade.
Identifier: GO:0070303
Synonyms: down regulation of stress-activated protein kinase signaling pathway; down-regulation of stress-activated protein kinase signaling pathway; downregulation of stress-activated protein kinase signaling pathway; negative regulation of SAPK signaling pathway; negative regulation of stress-activated protein kinase signaling pathway; negative regulation of stress-activated protein kinase signalling pathway
Parent terms: is a regulation of stress-activated protein kinase signaling cascade; is a negative regulation of intracellular signal transduction
Regulates: negatively regulates stress-activated protein kinase signaling cascade
Child terms with annotated genes: negative regulation of stress-activated MAPK cascade (7)
